Experimental Seizures
Mus musculus, Rat Genome Database disease ontology annotations

Seizures that are induced in experimental animals, initiated by application of an electroconvulsive shock, or by the injection of a drug, such as kainic acid, pilocarpine, or pentetrazole.

Identifier: DOID:9007090
Synonyms: experimental epilepsy
Parent terms: is a epilepsy; is a Animal Disease Models
Evidence codes: IEP expression pattern; IMP mutant phenotype; ISO sequence orthology

Genes annotated directly (123):
- Ywhaz (tyrosine 3-monooxygenase/tryptophan 5-monooxygenase activation protein, zeta polypeptide): ISO PMID:16981892
- Slc6a11 (solute carrier family 6 (neurotransmitter transporter, GABA), member 11): treatment, ISO PMID:17408599
- Ctss (cathepsin S): IEP PMID:17997037
- Gjb6 (gap junction protein, beta 6): ISO PMID:23149765
- Smo (smoothened, frizzled class receptor): ISO PMID:16197497
- Ccnd1 (cyclin D1): ISO PMID:16696308
- Xrcc1 (X-ray repair complementing 1): ISO PMID:15854596
- Syt4 (synaptotagmin IV): ISO PMID:8872307
- Pld1 (phospholipase D1): ISO PMID:15330336
- Plau (plasminogen activator, urokinase): IMP PMID:22293605
- C7 (complement component 7): ISO PMID:12574424
- Brd1 (bromodomain containing 1): ISO PMID:22675730
- Nfe2l2 (nuclear factor, erythroid derived 2, like 2): IMP PMID:24333359 | treatment, ISO PMID:24333359
- Map3k5 (mitogen-activated protein kinase kinase kinase 5): ISO PMID:12786973
- Nr3c1 (nuclear receptor subfamily 3, group C, member 1): ISO PMID:20113635
- Dmd (dystrophin, muscular dystrophy): ISO PMID:9539217
- Ntrk2 (neurotrophic tyrosine kinase, receptor, type 2): treatment, ISO PMID:17041593
- Fas (Fas cell surface death receptor): ISO PMID:11435933
- Tnf (tumor necrosis factor): ISO PMID:23333565
- Il6ra (interleukin 6 receptor, alpha): ISO PMID:12591161
- App (amyloid beta precursor protein): susceptibility, ISO PMID:25879152
- Casp1 (caspase 1): treatment, ISO PMID:16886979
- Gad2 (glutamic acid decarboxylase 2): susceptibility, IMP PMID:8954991
- Mecp2 (methyl CpG binding protein 2): ISO PMID:12123686
- Rgs4 (regulator of G-protein signaling 4): ISO PMID:12358788
- Vdac2 (voltage-dependent anion channel 2): treatment, ISO PMID:17893921
- Hrh3 (histamine receptor H3): ISO PMID:15319804
- Gabbr1 (gamma-aminobutyric acid type B receptor subunit 1): ISO PMID:15153780; ISO PMID:19054408
- Vip (vasoactive intestinal polypeptide): ISO PMID:20369387
- Prickle1 (prickle planar cell polarity protein 1): ISO PMID:21905079
- Ifng (interferon gamma): ISO PMID:19944569
- Pdyn (prodynorphin): ISO PMID:10691294
- Rgs7 (regulator of G protein signaling 7): ISO PMID:12358788
- Il6st (interleukin 6 signal transducer): ISO PMID:14597225
- Slc38a1 (solute carrier family 38, member 1): ISO PMID:21138736
- Arc (activity regulated cytoskeletal-associated protein): ISO PMID:23744421
- Rtn4 (reticulon 4): ISO PMID:17439704
- Slc38a3 (solute carrier family 38, member 3): ISO PMID:21138736
- Npy5r (neuropeptide Y receptor Y5): ISO PMID:9212103
- Reg3b (regenerating islet-derived 3 beta): ISO PMID:21093549
- Apaf1 (apoptotic peptidase activating factor 1): ISO PMID:11753565
- Fgfr1 (fibroblast growth factor receptor 1): ISO PMID:8072686
- Scn2b (sodium channel, voltage-gated, type II, beta): ISO PMID:9672387
- Tnfrsf1a (tumor necrosis factor receptor superfamily, member 1a): ISO PMID:23333565
- Vdac1 (voltage-dependent anion channel 1): treatment, ISO PMID:17893921
- Cstb (cystatin B): ISO PMID:10792446
- Spp1 (secreted phosphoprotein 1): ISO PMID:12132583
- Egr1 (early growth response 1): IEP PMID:21559295; ISO PMID:23744421
- Ptn (pleiotrophin): ISO PMID:8453763
- Bex3 (brain expressed X-linked 3): treatment, ISO PMID:12873743
- Pld2 (phospholipase D2): ISO PMID:15330336
- S100b (S100 protein, beta polypeptide, neural): ISO PMID:15464860 | treatment, ISO PMID:21402140
- Tacr3 (tachykinin receptor 3): ISO PMID:7898759
- Gja1 (gap junction protein, alpha 1): ISO PMID:14622215
- Wfs1 (wolframin ER transmembrane glycoprotein): treatment, ISO PMID:19799711
- Eno2 (enolase 2, gamma neuronal): ISO PMID:15464860
- Rgs8 (regulator of G-protein signaling 8): ISO PMID:12358788
- Ccnb1 (cyclin B1): ISO PMID:16242239
- Becn1 (beclin 1, autophagy related): treatment, ISO PMID:23994218
- Bag3 (BCL2-associated athanogene 3): ISO PMID:12085992
- Sv2a (synaptic vesicle glycoprotein 2a): ISO PMID:27265781
- Dkk1 (dickkopf WNT signaling pathway inhibitor 1): treatment, ISO PMID:17437412
- Syt10 (synaptotagmin X): ISO PMID:9122248
- Nqo1 (NAD(P)H dehydrogenase, quinone 1): ISO PMID:14991562
- Grm8 (glutamate receptor, metabotropic 8): ISO PMID:17434465
- Nrgn (neurogranin): ISO PMID:11054811
- Il1b (interleukin 1 beta): treatment, ISO PMID:16886979
- Pcsk1 (proprotein convertase subtilisin/kexin type 1): ISO PMID:9015327
- Mbd3 (methyl-CpG binding domain protein 3): ISO PMID:12123686
- Ptprz1 (protein tyrosine phosphatase receptor type Z, polypeptide 1): ISO PMID:14637091
- Npy1r (neuropeptide Y receptor Y1): ISO PMID:10521595
- Ccr5 (C-C motif chemokine receptor 5): treatment, ISO PMID:20940264
- Fosl1 (fos-like antigen 1): treatment, ISO PMID:11488404
- Pde4a (phosphodiesterase 4A, cAMP specific): ISO PMID:16190900
- Erbb4 (erb-b2 receptor tyrosine kinase 4): IMP PMID:22158510; ISO PMID:22158510
- Chrna3 (cholinergic receptor, nicotinic, alpha polypeptide 3): treatment, ISO PMID:15469883
- Map1b (microtubule-associated protein 1B): ISO PMID:11395167; ISO PMID:12598335
- Gstp1 (glutathione S-transferase, pi 1): treatment, ISO PMID:22038365
- Srebf2 (sterol regulatory element binding factor 2): ISO PMID:19124072
- Dusp1 (dual specificity phosphatase 1): ISO PMID:8626780; ISO PMID:8883936
- Bad (BCL2-associated agonist of cell death): ISO PMID:15968425
- Marcksl1 (MARCKS-like 1): ISO PMID:11054811
- Syt1 (synaptotagmin I): ISO PMID:8872307
- Bdnf (brain derived neurotrophic factor): ISO PMID:22826223 | treatment, ISO PMID:17041593
- Ppp1r9a (protein phosphatase 1, regulatory subunit 9A): susceptibility, IMP PMID:22357852
- Hcn1 (hyperpolarization activated cyclic nucleotide gated potassium channel 1): ISO PMID:17988239
- Mbd2 (methyl-CpG binding domain protein 2): ISO PMID:12123686
- Tph2 (tryptophan hydroxylase 2): ISO PMID:22826223
- Ank (progressive ankylosis): ISO PMID:12861042
- Mbd1 (methyl-CpG binding domain protein 1): ISO PMID:12123686
- Npy (neuropeptide Y): ISO PMID:21915341 | treatment, ISO PMID:19038255
- Epo (erythropoietin): treatment, ISO PMID:23518641
- Hspa5 (heat shock protein family A (Hsp70) member 5): ISO PMID:25219120
- Ddit3 (DNA-damage inducible transcript 3): treatment, ISO PMID:25219120
- Gap43 (growth associated protein 43): ISO PMID:11054811
- Wnt2 (WNT family member 2): ISO PMID:14625142
- Msh2 (mutS homolog 2): ISO PMID:10625070
- Apex1 (apurinic/apyrimidinic endonuclease 1): ISO PMID:15854596
- Slc12a2 (solute carrier family 12, member 2): treatment, ISO PMID:16227993
- mt-Cytb (cytochrome b, mitochondrial): ISO PMID:15698621
- Neurl1a (neuralized E3 ubiquitin protein ligase 1A): ISO PMID:12213446
- Rrm1 (ribonucleotide reductase M1): ISO PMID:15725396
- Tnfrsf1b (tumor necrosis factor receptor superfamily, member 1b): ISO PMID:23333565
- Dusp6 (dual specificity phosphatase 6): ISO PMID:15496935; ISO PMID:8626780
- Agap2 (ArfGAP with GTPase domain, ankyrin repeat and PH domain 2): IMP PMID:21925531
- Slc38a2 (solute carrier family 38, member 2): ISO PMID:21138736
- Grik5 (glutamate receptor, ionotropic, kainate 5 (gamma 2)): ISO PMID:12080343
- Ccl5 (C-C motif chemokine ligand 5): ISO PMID:20940264
- Rasgrf1 (RAS protein-specific guanine nucleotide-releasing factor 1): ISO PMID:23200899
- Mt3 (metallothionein 3): treatment, ISO PMID:23266720
- Ngfr (nerve growth factor receptor (TNFR superfamily, member 16)): treatment, ISO PMID:12873743
- Hdac2 (histone deacetylase 2): ISO PMID:21987499
- Endog (endonuclease G): ISO PMID:20077427
- Nrg1 (neuregulin 1): ISO PMID:22158510
- Ptgs2 (prostaglandin-endoperoxide synthase 2): ISO PMID:17827730; ISO PMID:22826223
- Ywhab (tyrosine 3-monooxygenase/tryptophan 5-monooxygenase activation protein, beta polypeptide): ISO PMID:12786973
- Marcks (myristoylated alanine rich protein kinase C substrate): ISO PMID:11054811
- Vtn (vitronectin): ISO PMID:8721676
- Glud1 (glutamate dehydrogenase 1): ISO PMID:11240587
- Gria1 (glutamate receptor, ionotropic, AMPA1 (alpha 1)): ISO PMID:19666089
- Alad (aminolevulinate, delta-, dehydratase): ISO PMID:17320826
- Rgs10 (regulator of G-protein signalling 10): ISO PMID:12358788
- Uqcrfs1 (ubiquinol-cytochrome c reductase, Rieske iron-sulfur polypeptide 1): ISO PMID:15730530
